Disease: pulmonary sarcoidosis
Species: Homo sapiens
Database: Rat Genome Database disease ontology annotations
Description: A sarcoidosis that is characterized by noncaseating granulomatous infiltration of the lungs and supporting lymph nodes, bilateral hilar adenopathy, and pulmonary issues, has symptom shortness of breath, fatigue, wheezing, and chronic cough, and develops_from a type IV hypersensitivity reaction.
Identifier: DOID:13406
Synonyms: lung sarcoidosis
Parent terms: is a sarcoidosis; is a interstitial lung disease
Evidence codes: IAGP association of genotype and phenotype; IDA direct assay; IEP expression pattern; ISO sequence orthology

Genes annotated directly (41):
- ABO (ABO, alpha 1-3-N-acetylgalactosaminyltransferase and alpha 1-3-galactosyltransferase): severity, IAGP PMID:9036208
- ADA (adenosine deaminase): IEP PMID:10410539
- BDNF (brain derived neurotrophic factor): IEP PMID:16315781
- C3 (complement C3): IEP PMID:18069416
- CCL19 (C-C motif chemokine ligand 19): IEP PMID:12626344
- CCL5 (C-C motif chemokine ligand 5): IEP PMID:10384061
- CCR5 (C-C motif chemokine receptor 5): IAGP PMID:19679608 | disease progression, IEP PMID:11790661
- CCR7 (C-C motif chemokine receptor 7): IEP PMID:12626344
- CFTR (CF transmembrane conductance regulator): IAGP PMID:20722470
- CHI3L1 (chitinase 3 like 1): IEP PMID:15763444
- CRP (C-reactive protein): severity, IEP PMID:21086905
- CXCL10 (C-X-C motif chemokine ligand 10): IEP PMID:17550373; IEP PMID:9834133
- CXCL11 (C-X-C motif chemokine ligand 11): IEP PMID:17550373
- CXCL5 (C-X-C motif chemokine ligand 5): disease progression, IEP PMID:17052298
- CXCL9 (C-X-C motif chemokine ligand 9): IEP PMID:17550373
- CXCR3 (C-X-C motif chemokine receptor 3): IEP PMID:9834133
- DEFB1 (defensin beta 1): IEP PMID:17000097
- DEFB4A (defensin beta 4A): IEP PMID:17000097
- EGR1 (early growth response 1): IEP PMID:16933469
- GC (GC vitamin D binding protein): IEP PMID:27566455
- HLA-DRB1 (major histocompatibility complex, class II, DR beta 1): severity, IAGP PMID:15881283 | susceptibility, IAGP PMID:15881283
- HMOX1 (heme oxygenase 1): IEP PMID:19453654
- IL15 (interleukin 15): IEP PMID:11742275
- IL18 (interleukin 18): IEP PMID:11174201; IEP PMID:16734560
- IL18R1 (interleukin 18 receptor 1): severity, IEP PMID:14641797
- IL1RN (interleukin 1 receptor antagonist): IEP PMID:8239179
- LTA (lymphotoxin alpha): susceptibility, IAGP PMID:15713215
- MUC1 (mucin 1, cell surface associated): IEP PMID:14665489
- NGF (nerve growth factor): IEP PMID:16315781; IEP PMID:21059230
- NOD2 (nucleotide binding oligomerization domain containing 2): disease progression, IAGP PMID:19679608
- NOS2 (nitric oxide synthase 2): IEP PMID:11789718
- NR3C1 (nuclear receptor subfamily 3 group C member 1): IEP PMID:2255800
- NTF3 (neurotrophin 3): IEP PMID:16315781 | disease progression, IEP PMID:21059230
- NTRK1 (neurotrophic receptor tyrosine kinase 1): IEP PMID:16315781
- SFTPA1 (surfactant protein A1): IEP PMID:10543276
- TGFB1 (transforming growth factor beta 1): severity, IAGP PMID:17785866
- TLR2 (toll like receptor 2): IEP PMID:20813038; ISO PMID:23668840 | treatment, IEP PMID:22878868
- TNC (tenascin C): IEP PMID:9780295
- TNF (tumor necrosis factor): IAGP PMID:20070603; IDA PMID:15653992
- TNFRSF1B (TNF receptor superfamily member 1B): IEP PMID:21508170
- VIP (vasoactive intestinal peptide): IDA PMID:20442436

Shown not to apply (1):
- CYBA (cytochrome b-245 alpha chain): no association, IAGP PMID:16608528
